Organism: Homo sapiens
Source: Gene Ontology annotations
Aspect: molecular function
Evidence codes: EXP inferred from experiment; IBA biological aspect of ancestor; IDA direct assay; IEA electronic annotation

Genes annotated directly (1):
- KDM8 (lysine demethylase 8 (putative)): enables, EXP PMID:29563586; IDA PMID:29563586; IEA; IBA

GO term: peptidyl-arginine 3-dioxygenase activity
Catalyzes the reaction: 2-oxoglutarate + [protein]-L-arginine + O2 = [protein]-(3R)-3-hydroxy-L-arginine + CO2 + succinate.
Identifier: GO:0106157
Synonyms: L-arginine 3-hydroxylase activity
Parent terms: is a 2-oxoglutarate-dependent dioxygenase activity; is a catalytic activity, acting on a protein
